SETDB2 (SET domain bifurcated histone lysine methyltransferase 2)
Homo sapiens, ChEA3 tissue library, endocrine glands

Content: genes co-expressed with the factor in samples of this tissue

Co-expressed genes (300):
BTBD8, TDRD3, ZNF224, ZNF585A, TSPAN7, TMEM135, ARL6IP6, MEST, EVI5, ZNF846, NR1H4, CES3, SLC47A2, FPGT, DPY19L1P1, KRTAP9-6, FLJ42102, AKAP7, OGN, EFCAB3, RP11-220D10.1, MROH8, PMCHL2, CYP3A4, AC145141.1,
TAL1, FYB2, OMD, TPTE2P2, SETD2, ZNF100, MTRFR, ZNF233, RP1-278E11.3, RP11-444E17.6, RPL10AP1, AIRIM, CATSPERH, HMGN2P7, AC063976.7, DELEC1, CDPF1, CTD-2576F9.1, RP11-74M13.4, ARHGAP4, AC023491.2, SNX29P2, RP11-577N1.2, FGF4, DBF4B,
RP5-972B16.2, ARHGAP42P4, AP000936.1, RP11-142L4.3, RP11-748H22.1, PNKD, AC068137.13, TMEM236, AC138744.2, SOCS5P4, HBZ, APC, PRLHR, NCAM1, WDR27, CENATAC, TMSB15B, AC107983.4, R3HDM4, FTH1P2, FAM186A, GSPT1, RDH5, SLC5A10, CTD-2179L22.1,
NSD3, CEACAM8, PA2G4P2, RPL10P1, ASB11, MTND6P22, EPM2A, RP11-124L9.1, CTD-2245F17.3, NIPSNAP2, AC018738.2, TFPT, ZNF542P, MRPS14, ZNF596, RP11-25I15.1, DLC1, AB019441.29, LY9, EIF3M, TMEM70, SHPRH, RNASEH1, CTC-454I21.3, HYKK,
MEI1, GAPDHP58, RSPH10B2, MAGI2, ZNF621, RSPH10B, SDCCAG8, CSMD2, RHOBTB1, RP11-557J10.3, WNT7A, TDP2, RP11-644F5.10, ZNF234, GPR155, KAT14, ADPRS, BOD1L1, STAG3L3, EPC1, POM121L7P, EMCN, RPS26P11, GSTZ1, MYCBPAP,
ZNF543, MIA3, FBXO15, PPP1R9A, MRPL30, ARPIN, BCO2, RP11-69H7.2, CDC37L1, DICER1, EXOSC8, RASSF9, DBF4, ELP6, FAM217B, QTMAN, PLEKHA5, RP11-214O14.1, ESCO1, RNPC3, CHTF8, SAV1, NINJ2, MYCBP, BBS2,
ADAM29, ABI1, ACKR2, COQ5, AGO4, ZNF343, POLH, ERCC1, KIF5C, MDS2, KIAA0825, TMEM205, RPS19BP1, FMC1, ZNF470, TCF4, EARS2, DDX51, TTC23, FAM185BP, RAB26, NCBP3, LECT2, CABYR, MYLK3,
RP3-449O17.1, ANKRD26, TSPAN31, PCCA, AQP11, XAF1, RAB38, ETF1P2, ZNF189, PRR23C, NACA4P, ZCCHC3, HEXIM1, TMEM209, B4GALT3, ARHGAP28, CBR4, RXYLT1, MTMR4, ZC3H7A, DZIP3, FRRS1, ADIPOR1, ELMOD3, SLC16A4,
HOGA1, AMDHD1, RABGAP1L, ZNF197, OPHN1, TRMT10B, CSMD3, TAFA5, RAD51D, MFSD11, CCDC90B, NUDCD2, RMDN1, RUNDC1, OAF, RP5-827C21.1, KCNT1, CCL16, UNC80, FOXO1, RP11-438J1.1, MRPL54, MAST1, RPS4XP22, MTSS2,
NRK, CENPC, PPM1A, ZNF669, FRS2, IMMP1L, BRWD1, RALGDS, EXOC6, DEMA1, CEP290, GSTA4, RP11-507M3.1, UBBP1, RPS20P22, PDE8A, SAMTOR, ZNF99, FRK, B4GALNT2, RAB40C, FAM185A, USHBP1, ATXN3, SYNJ2BP-COX16,
SOCS5, TTC28, EPM2AIP1, ERC1, ZZZ3, DET1, TMC2, ZNF717, SPINK1, REV1, MED17, ADGRB3, CHRM5, ABCA5, USP47, TMEM220, DNAJC16, RPL7AP30, FBLN7, NAPA, FSAF1, PROX1, IGF1R, TTC9C, FTH1P12,
MROH7-TTC4, MED20, RANBP17, PTPN20, ING3, LRIG2, GOT1, CACNA2D1, DGLUCY, CA2, N4BP2, LARP4B, NEK1, ZSCAN30, TNRC6B, RPL23P11, CEP126, TENT5C, ANKRD36B, FAM133B, SURF2, RWDD2B, TSPYL5, AP1M1, C9orf85
